Organism: Homo sapiens
Source: DSigDB
Evidence: approved drug, PubChem bioassay activity

Targets (2):
- CYP2D6 (cytochrome P450 family 2 subfamily D member 6 (gene/pseudogene)): Potency 7.9433 uM
- NISCH (nischarin): Ki 0.12162 uM

Compound: naphazoline
